Aganglionosis, Colonic
Homo sapiens, Enrichr library DisGeNET

Set type: genes associated with a disease
Resource: https://www.disgenet.org

Genes (24):
- MIR206 (microRNA 206)
- TCOF1 (treacle ribosome biogenesis factor 1)
- EDN3 (endothelin 3)
- RET (ret proto-oncogene)
- PPARG (peroxisome proliferator activated receptor gamma)
- NTRK3 (neurotrophic receptor tyrosine kinase 3)
- HPS1 (HPS1 biogenesis of lysosomal organelles complex 3 subunit 1)
- NRG1 (neuregulin 1)
- GDNF (glial cell derived neurotrophic factor)
- FH (fumarate hydratase)
- RASGEF1A (RasGEF domain family member 1A)
- AFAP1-AS1 (AFAP1 antisense RNA 1)
- TP53 (tumor protein p53)
- UTP25 (UTP25 small subunit processome component)
- MIR218-1 (microRNA 218-1)
- CAVIN2 (caveolae associated protein 2)
- PAX3 (paired box 3)
- CSGALNACT2 (chondroitin sulfate N-acetylgalactosaminyltransferase 2)
- BCOR (BCL6 corepressor)
- ECE1 (endothelin converting enzyme 1)
- EDNRB (endothelin receptor type B)
- TERC (telomerase RNA component)
- F2R (coagulation factor II thrombin receptor)
- MIR195 (microRNA 195)
